Gene set: CAMK2G
Species: Homo sapiens
Database: Harmonizome dataset PhosphoSitePlus Substrates of Kinases
Description: calcium/calmodulin-dependent protein kinase II gamma. The product of this gene is one of the four subunits of an enzyme which belongs to the serine/threonine protein kinase family, and to the Ca(2+)/calmodulin-dependent protein kinase subfamily. Calcium signaling is crucial for several aspects of plasticity at glutamatergic synapses. In mammalian cells the enzyme is composed of four different chains: alpha, beta, gamma, and delta. The product of this gene is a gamma chain. Many alternatively spliced transcripts encoding different isoforms have been described but the full-length nature of all the variants has not been determined.[provided by RefSeq, Mar 2011] (NCBI Entrez Gene Database, 818)
Link: http://www.ncbi.nlm.nih.gov/gene/818
Set type: kinase
Association: substrate-kinase associations from low-throughput or high-throughput phosphoproteomics data
Measurement: association by data aggregation

Genes (3):
- CAMK2G (calcium/calmodulin dependent protein kinase II gamma)
- STAT1 (signal transducer and activator of transcription 1)
- BAD (BCL2 associated agonist of cell death)
